Organism: Canis lupus familiaris
Source: Gene Ontology annotations
Aspect: molecular function
Evidence codes: IBA biological aspect of ancestor; IEA electronic annotation

Genes annotated directly (2):
- NPR2: enables, IBA; IEA
- NPR3: enables, IBA; IEA

GO term: natriuretic peptide receptor activity
Combining with a natriuretic peptide and transmitting the signal to initiate a change in cell activity.
Identifier: GO:0016941
Parent terms: is a peptide receptor activity
